Organism: Mus musculus
Source: MSigDB 2026.2.Mm, Mammalian Phenotype Ontology

Members (113):
- Dlc1 (deleted in liver cancer 1)
- St14 (suppression of tumorigenicity 14 (colon carcinoma))
- Lipt2 (lipoyl(octanoyl) transferase 2 (putative))
- Mthfd2 (methylenetetrahydrofolate dehydrogenase (NAD+ dependent), methenyltetrahydrofolate cyclohydrolase)
- Slc25a19 (solute carrier family 25 (mitochondrial thiamine pyrophosphate carrier), member 19)
- Pigq (phosphatidylinositol glycan anchor biosynthesis, class Q)
- Itgb8 (integrin beta 8)
- Sass6 (SAS-6 centriolar assembly protein)
- Glmn (glomulin, FKBP associated protein)
- Wnk1 (WNK lysine deficient protein kinase 1)
- Kdm6a (lysine (K)-specific demethylase 6A)
- Chchd1 (coiled-coil-helix-coiled-coil-helix domain containing 1)
- Nkx2-5 (NK2 homeobox 5)
- Shc1 (src homology 2 domain-containing transforming protein C1)
- Gmeb2 (glucocorticoid modulatory element binding protein 2)
- Rapgef2 (Rap guanine nucleotide exchange factor (GEF) 2)
- Paxip1 (PAX interacting (with transcription-activation domain) protein 1)
- Spty2d1 (SPT2 chromatin protein domain containing 1)
- Rad9a (RAD9 checkpoint clamp component A)
- Tmem100 (transmembrane protein 100)
- Ift52 (intraflagellar transport 52)
- Gna13 (guanine nucleotide binding protein, alpha 13)
- Dnmt1 (DNA methyltransferase 1)
- Fbxw7 (F-box and WD-40 domain protein 7)
- Sos1 (SOS Ras/Rac guanine nucleotide exchange factor 1)
- Nsdhl (NAD(P) dependent steroid dehydrogenase-like)
- Ubr5 (ubiquitin protein ligase E3 component n-recognin 5)
- Psph (phosphoserine phosphatase)
- Notch1 (notch 1)
- Zfpm1 (zinc finger protein, multitype 1)
- Jag1 (jagged 1)
- Arid1a (AT-rich interaction domain 1A)
- Cbfb (core binding factor beta)
- Mapk14 (mitogen-activated protein kinase 14)
- Uqcc3 (ubiquinol-cytochrome c reductase complex assembly factor 3)
- Pak4 (p21 (RAC1) activated kinase 4)
- Tal1 (T cell acute lymphocytic leukemia 1)
- Wasf2 (WASP family, member 2)
- Mrtfb (myocardin related transcription factor B)
- Gata2 (GATA binding protein 2)
- Etv2 (ets variant 2)
- Piezo1 (piezo-type mechanosensitive ion channel component 1)
- Fzd5 (frizzled class receptor 5)
- Elavl1 (ELAV like RNA binding protein 1)
- Myo18a (myosin XVIIIA)
- Smad5 (SMAD family member 5)
- Mapk7 (mitogen-activated protein kinase 7)
- Alg10 (ALG10 alpha-1,2-glucosyltransferase)
- F2 (coagulation factor II)
- Ehbp1 (EH domain binding protein 1)
- Rspo3 (R-spondin 3)
- Plpp3 (phospholipid phosphatase 3)
- Fli1 (Fli1 proto-oncogene, ETS transcription factor)
- Gata1 (GATA binding protein 1)
- Hsd17b7 (hydroxysteroid (17-beta) dehydrogenase 7)
- Nr6a1 (nuclear receptor subfamily 6, group A, member 1)
- Zfat (zinc finger and AT hook domain containing)
- Zmiz1 (zinc finger, MIZ-type containing 1)
- Gtf2ird1 (general transcription factor II I repeat domain-containing 1)
- Lemd3 (LEM domain containing 3)
- Crebbp (CREB binding protein)
- Arid3a (AT-rich interaction domain 3A)
- Mecom (MDS1 and EVI1 complex locus)
- Arap3 (ArfGAP with RhoGAP domain, ankyrin repeat and PH domain 3)
- Apela (apelin receptor early endogenous ligand)
- Romo1 (reactive oxygen species modulator 1)
- Tbx4 (T-box 4)
- Tbx3 (T-box 3)
- Lemd2 (LEM domain containing 2)
- Samd1 (sterile alpha motif domain containing 1)
- Aph1a (aph1 homolog A, gamma secretase subunit)
- Flt4 (FMS-like tyrosine kinase 4)
- Myh9 (myosin, heavy polypeptide 9, non-muscle)
- Casp8 (caspase 8)
- Ptprb (protein tyrosine phosphatase receptor type B)
- Ccm2 (cerebral cavernous malformation 2)
- Ankrd17 (ankyrin repeat domain 17)
- Pik3ca (phosphatidylinositol-4,5-bisphosphate 3-kinase catalytic subunit alpha)
- Asb2 (ankyrin repeat and SOCS box-containing 2)
- Ly6e (lymphocyte antigen 6 family member E)
- Hand1 (heart and neural crest derivatives expressed 1)
- Ubp1 (upstream binding protein 1)
- Cdh1 (cadherin 1)
- Bcas3 (BCAS3 microtubule associated cell migration factor)
- F3 (coagulation factor III, tissue factor)
- Rb1 (RB transcriptional corepressor 1)
- Myocd (myocardin)
- Med1 (mediator complex subunit 1)
- Traf7 (TNF receptor-associated factor 7)
- Isyna1 (myo-inositol 1-phosphate synthase A1)
- Egln1 (egl-9 family hypoxia-inducible factor 1)
- Map2k1 (mitogen-activated protein kinase kinase 1)
- Sufu (SUFU negative regulator of hedgehog signaling)
- Erf (Ets2 repressor factor)
- Mycn (Mycn proto-oncogene, bHLH transcription factor)
- Med16 (mediator complex subunit 16)
- Atp7a (ATPase, copper transporting, alpha polypeptide)
- Epor (erythropoietin receptor)
- Adar (adenosine deaminase, RNA-specific)
- Lmo2 (LIM domain only 2)
- Tead1 (TEA domain family member 1)
- Klf2 (Kruppel-like transcription factor 2 (lung))
- Mttp (microsomal triglyceride transfer protein)
- Bcl9l (B cell CLL/lymphoma 9-like)
- Rnh1 (ribonuclease/angiogenin inhibitor 1)
- Scrib (scribbled planar cell polarity)
- Gxylt1 (glucoside xylosyltransferase 1)
- Mecr (mitochondrial trans-2-enoyl-CoA reductase)
- Myc (Myc proto-oncogene, bHLH transcription factor)
- Tgfbr2 (transforming growth factor, beta receptor II)
- Ubr4 (ubiquitin protein ligase E3 component n-recognin 4)
- Hacd2 (3-hydroxyacyl-CoA dehydratase 2)
- Tgfb1 (transforming growth factor, beta 1)

Gene set: MP_PALE_YOLK_SAC
bloodless yolk sac
Exact source: MP:0001722
